# MP:0008584 photoreceptor outer segment degeneration

Organism: Mus musculus
Source: Enrichr library MGI Mammalian Phenotype 2017
Set type: genes associated with a phenotype

Genes (15):
Bbs7, Asic3, Sdccag8, C2ORF71, Bbs10, Tulp1, Mertk, Abca4, Crb1, Prom1, Ldlr, Clcn3, Rpe65, Ndp, Pde6g
